# KYSE-140

Organism: Homo sapiens
Source: Harmonizome dataset GDSC Cell Line Gene Expression Profiles
Set type: cell line
Association: gene-cell line associations by differential expression of gene across cell lines
Measurement: gene expression by microarray

disease: carcinoma, squamous cell (Cell Line Ontology, CLO_0007128)

High expression (168):
FXR1, DCUN1D1, ATP11B, SOX2, SUN1, MCCC1, IPO4, LGALS7, NADSYN1, PTCD2, DHRS4, FBN2, CHMP4A, NPR3, DHCR7, HSPA9, MIA2, ANKRA2, LAMP3, KLHL9, PPP6R3, SNX6, PKP1, CPT1A, COL17A1,
APCS, RNF31, FKBP9, PLA2G4B, TM9SF1, KIF13A, LTBP4, UPF1, KLHL24, GLI1, SOSTDC1, NTRK2, CTNNA1, DYRK4, NUBPL, AMMECR1, BRD4, SLC52A1, BMS1, SRP54, BICD2, TFB1M, PPFIA1, UPP1, PSMA6,
ERLIN2, RPS6KC1, GFOD1, IFT38, PDCD10, PLPBP, RBX1, EFNB2, ARHGAP5, AP4S1, UBP1, SCFD1, IGLV6-57, SF3B5, SLC9A1, PHF24, CTTN, NAB2, DST, CHIC2, STK24, AIMP2, PDGFA, ANGPT2, SCN8A,
DNAAF5, BRDT, XPA, GSTA4, DCAF11, NBR2, COL11A2, RABGGTA, PLAAT2, PABPN1, RALGAPA1, PRODH, FAM53C, TMPRSS11D, CAMSAP2, FOLH1B, DHRS1, IRAK4, GJB5, RAC1, KCNAB1, PCK2, FOLH1, TMEM106B, BTF3,
FOXE1, ADSS2, APOM, ZNF148, RNF20, IQGAP1, XIAP, DUOX1, SNW1, LTB4R, FGFR2, PTPRZ1, JAG2, GAST, TLE3, KCNQ1DN, NSUN5, GARS1, CYB5R2, DDX49, RBP4, COL15A1, PRSS21, GLUD1, USP12,
DELEC1, KRT5, DCTN2, PCDH17, TLN2, SLC7A8, RABGAP1, GPC3, CHD3, PIP4K2C, EWSR1, COPZ2, DLK2, TP63, POU3F3, TNNT2, KRT17, SRGAP3, KPNA1, SERPINI1, XPNPEP1, PPP1CB, FADD, PCNX2, TTLL3,
NDE1, MTMR1, RAB3GAP1, BRD8, S100A11, R3HDM2, LGI2, CALB1, B4GALT1, DOCK6, STAG2, DUOX2, SNRPD3, H3C4, GOLIM4, VSNL1, TNPO1, CHST7

Low expression (138):
SLC37A4, NFKBIE, CHEK2, PLCG1, SNRNP27, COMMD9, WDR4, GEMIN6, MDH1, NEIL3, CAND1, DGUOK, CCR9, DIP, FBXL4, ARHGEF9, SP110, MSL3, RNF114, ZNF8, SYT11, NMB, PARP16, KCNMB4, IFNAR2,
RNF122, EIF4B, ZNF281, ADGRD2, ZNF143, STK17B, TAF4, RBBP7, FABP7, ARHGEF15, MANBA, PMS1, BRIP1, HP1BP3, STAU2, DARS2, ROM1, ENPP4, STS, DIDO1, CYB5A, B3GNT1, SGPP1, DRD2, FCGR2C,
PEX19, BTN2A1, DONSON, HARS2, STAMBP, FBXL7, TXLNA, MRM1, NOX1, RNF34, FAT4, TMEM131, ADNP, MPP1, ZDHHC17, DTX4, ST3GAL5, PHOX2A, NCOA6, EPOR, CCNG1, NFS1, FYCO1, PPIE, SH2B3,
CALHM2, PGK1, DNAI2, SMYD3, SLC25A20, FRG1, PDE12, PRDX4, SS18L1, FAS, NPR2, GRSF1, CDKN2D, ACTR8, TBK1, ICOSLG, GABRB2, CYP2B6, HPCAL4, SERTAD2, MED12, SLC25A6, SEMA4F, FECH, ATG16L1,
DYNLRB1, MORC3, ANKLE2, PRDM10, BBS7, LRRC2, PLEKHA2, DHX38, LRRC20, HLA-DQB2, CTSA, RAB23, UFC1, SOD1, PRKAG2, ASAP1, CLCN4, MMD, ACP1, CDKN2C, PTPN4, BCAS1, TMEM177, FBXO22, IL17RC,
GTF2A2, NDRG3, RHBDF2, RUSC1, ANK1, RP2, FAM111A, PSMB10, CYB561D2, SAMHD1, FTL, SERGEF, SPHAR
